Transcription factor: PRDM8 (PR/SET domain 8)
Species: Homo sapiens
Database: ChEA3 tissue library, cervix
Content: genes co-expressed with the factor in samples of this tissue

Co-expressed genes (300):
ANTXR2, DKK3, ARMCX1, PDPN, CLDN11, RIN2, GSPT2, LAYN, BMPR2, CORO2B, LPAR1, TENM4, SFRP1, PKIA, PRKG2, ZNF25, CDH13, SRPX, LRRN4CL, TSPYL5, CDH20, MIMS2, NR0B1, EVC2, HS3ST3A1,
PCDHGB5, SRPX2, ARHGAP24, PCDHGA11, FNDC4, TSHZ3, MYO1D, MMP3, DNAI3, PDGFC, EDA2R, RAB9B, PKIG, F2RL1, TMEM200A, C14orf132, CSRNP3, TMSB15A, PCDHGB3, ZSCAN23, MOXD1, SPATA18, RBP1, RNF11, H2BW2,
BEX4, RND3, F2R, IL33, RHOJ, LL0XNC01-240C2.1, CMTM3, PRR16, DPP4, KIAA1755, EPS8, TCF4, KRTAP1-5, EEA1, PCDHGB4, LRRC17, GAS2, PCDHGB7, PTN, KLHL4, MFAP4, CTHRC1, TCEAL5, PLEKHA4, AC009237.11,
STMN2, CCL11, MDK, PCDHGA12, STON1, PLXDC2, OLFML3, RXFP1, DOK5, TMEM35A, MGP, CDO1, SYT1, TMEM132D, ITM2B, GPNMB, CCDC178, ACSS3, SGIP1, CTSK, LUM, FAP, CTSO, PRSS35, MTCL3,
DACH1, UBL3, KCND2, BRINP1, ADCY8, LTBP2, EHD3, ALDH1A2, TCEAL7, COL21A1, FEZ1, FAT3, CASP12, MMP16, FIBIN, PCDHGA7, RSPO1, EMILIN1, SERINC1, GPRASP2, TCEAL2, GREM1, SLC2A10, MARCKS, PAMR1,
HEPH, GPX8, PCDHGA3, NAP1L3, ASTN1, RNF146, THBS2, ZNF491, TMEM252, MMP14, LRCH2, PTGER2, PCDHGC3, SPON2, MMP2, MFGE8, COL6A3, PXK, XG, MSANTD3-TMEFF1, PTGDR, PDGFD, COL14A1, PCDHGA4, TMEM215,
RSPO2, PCDH18, MAGEH1, TRIB2, NLGN1, HYDIN2, ZNF606, SGCB, GNA14, PNMA8B, PLPP4, HSPB2-C11orf52, CCDC8, ACVR1, CHRM2, ATP5PBP5, SELENOP, MAGED4, RP11-798K23.5, DKK1, TPST1, PLEKHH2, COL8A2, NDN, RET,
TMEFF1, AKAP19, RP13-565O16.2, AFF2, MLPH, GTF2A1L, KIF3C, L3MBTL3, NEFM, MAP4K5, PTGFR, CALD1, KCNK2, LHFPL6, RNF144A, RCAN2, EDNRA, IL17RD, CYYR1, RP11-703I16.3, DCN, SLC7A8, AEBP1, PTGES3P1, FAM162B,
POSTN, ZNF214, ALDH1A1, SPHKAP, ACE, LRFN5, TMX4, VAT1L, CNRIP1, PDZRN3, PCDHA6, PCDHA2, CNTNAP3P1, NR2F2, ST8SIA2, MEGF10, TMEM204, C1QTNF5, OSBPL8, ISLR, HOXD12, OR7E102P, RP11-137N23.1, NRP2, GNG8,
PCDHGB2, LOC100421166, THY1, MAGED4B, PCDHGA2, GRIA3, ESM1, FAM114A1, HSPB2, METTL24, ETV1, CATSPERT, PCDHB5, SPOCK1, APPL2, ZNF502, PCDH10, ABCA6, WBP1L, COL6A2, LCA5, SULF1, ZNF454, MAPK10, CROT,
DYNC1I2, PCDHA3, FBXO39, C19orf18, NIPAL2, VCAN, C12orf75, LRRC66, PRXL2A, ADGRL4, MAGEL2, COL24A1, CCIN, CDH11, NTM, COL6A1, DZIP1, MAP10, SERPING1, RBMXP4, PCDHB3, SCARB2, SEPTIN11, ZFP28, ANK2,
SNAP91, PKD2, TMEM200B, RBM24, CPXM1, SGCD, MAP1A, EIF4A2P1, MICU3, SLC2A12, SNX9, TPT1, JCAD, WNT2, ARMCX3, MMP23A, HPSE2, HFM1, NOL4, BGN, FRZB, DCAF12L2, CYS1, DACT1, SNX30
